# encephalopathy, acute, infection-induced (herpes-specific), susceptibility to, 6

Organism: Homo sapiens
Source: GenCC gene-disease validity submissions

Genes (1):
- TICAM1 (TIR domain containing adaptor molecule 1): limited (semidominant, Ambry Genetics); strong (autosomal recessive, Labcorp Genetics (formerly Invitae)) PMID:20553844 PMID:22105173; limited (autosomal dominant, Labcorp Genetics (formerly Invitae)) PMID:22105173 PMID:26513235; strong (autosomal dominant, PanelApp Australia) PMID:22105173 PMID:26513235; 1 more

Identifier: MONDO:0013921
